# abnormal mean corpuscular hemoglobin concentration

Organism: Mus musculus (genes given as human orthologs)
Source: Harmonizome dataset MPO Gene-Phenotype Associations
Set type: phenotype
Association: gene-phenotype associations from phenotyping studies of knockout mice
Measurement: association by various assays depending on phenotype

deviation from the normal Hgb/Hct; the average hemoglobin concentration in a given volume of packed red cells, calculated from the hemoglobin therein and the hematocrit, in erythrocyte indices (Mammalian Phenotype Ontology, MP_0005640)

Genes (58):
- CDK6 (cyclin dependent kinase 6)
- C1QBP (complement C1q binding protein)
- ULK1 (unc-51 like autophagy activating kinase 1)
- TAL1 (TAL bHLH transcription factor 1, erythroid differentiation factor)
- HEPH (hephaestin)
- GPRC5C (G protein-coupled receptor class C group 5 member C)
- MYO1C (myosin IC)
- GPI (glucose-6-phosphate isomerase)
- ZC3HC1 (zinc finger C3HC-type containing 1)
- MINDY1 (MINDY lysine 48 deubiquitinase 1)
- GRHL3 (grainyhead like transcription factor 3)
- IFT20 (intraflagellar transport 20)
- EPS15 (epidermal growth factor receptor pathway substrate 15)
- ERFE (erythroferrone)
- FBXO11 (F-box protein 11)
- PPP1R15B (protein phosphatase 1 regulatory subunit 15B)
- KIT (KIT proto-oncogene, receptor tyrosine kinase)
- KITLG (KIT ligand)
- SLC52A3 (solute carrier family 52 member 3)
- HPRT1 (hypoxanthine phosphoribosyltransferase 1)
- SLC11A2 (solute carrier family 11 member 2)
- KDM8 (lysine demethylase 8 (putative))
- CAPN5 (calpain 5)
- DKK3 (dickkopf Wnt signaling pathway inhibitor 3)
- SLC38A10 (solute carrier family 38 member 10)
- KEL (Kell metallo-endopeptidase (Kell blood group))
- ATP8A1 (ATPase phospholipid transporting 8A1)
- SPTA1 (spectrin alpha, erythrocytic 1)
- RNF10 (ring finger protein 10)
- TMEM68 (transmembrane protein 68)
- SKIDA1 (SKI/DACH domain containing 1)
- EIF2B5 (eukaryotic translation initiation factor 2B subunit epsilon)
- ADD1 (adducin 1)
- YIPF1 (Yip1 domain family member 1)
- RETREG3 (reticulophagy regulator family member 3)
- NR1D2 (nuclear receptor subfamily 1 group D member 2)
- EPB42 (erythrocyte membrane protein band 4.2)
- DNAJC19 (DnaJ heat shock protein family (Hsp40) member C19)
- IREB2 (iron responsive element binding protein 2)
- GHRHR (growth hormone releasing hormone receptor)
- LGMN (legumain)
- B9D1 (B9 domain containing 1)
- TRPC2 (transient receptor potential cation channel subfamily C member 2 (pseudogene))
- KCNJ12 (potassium inwardly rectifying channel subfamily J member 12)
- USP3 (ubiquitin specific peptidase 3)
- TF (transferrin)
- ADD2 (adducin 2)
- ANK1 (ankyrin 1)
- SACK1G (scaffolding CK1 anchoring protein G)
- XBP1 (X-box binding protein 1)
- STEAP3 (STEAP3 metalloreductase)
- TPI1 (triosephosphate isomerase 1)
- RPSA (ribosomal protein SA)
- TMPRSS6 (transmembrane serine protease 6)
- PRKAG1 (protein kinase AMP-activated non-catalytic subunit gamma 1)
- EXOC6 (exocyst complex component 6)
- CLK1 (CDC like kinase 1)
- MYSM1 (Myb like, SWIRM and MPN domains 1)

Link: http://www.informatics.jax.org/searches/Phat.cgi?id=MP:0005640
